GO term: cyclic nucleotide-activated monoatomic ion channel activity
Species: Homo sapiens
Database: Gene Ontology annotations
Description: Enables the transmembrane transfer of an ion by a channel that opens when a cyclic nucleotide has been bound by the channel complex or one of its constituent parts.
Identifier: GO:0043855
Synonyms: cyclic nucleotide activated ion channel activity; cyclic nucleotide gated ion channel activity; cyclic nucleotide-gated monoatomic ion channel activity
Parent terms: is a ligand-gated monoatomic ion channel activity
Child terms with annotated genes: intracellularly cyclic nucleotide-activated monoatomic cation channel activity (11)
Aspect: molecular function
Evidence codes: IEA electronic annotation

Genes annotated directly (1):
- CNGB1 (cyclic nucleotide gated channel subunit beta 1): enables, IEA

Further genes annotated to more specific terms (10):
- KCNA10 (potassium voltage-gated channel subfamily A member 10)
- CNGA4 (cyclic nucleotide gated channel subunit alpha 4)
- CNGA3 (cyclic nucleotide gated channel subunit alpha 3)
- HCN4 (hyperpolarization activated cyclic nucleotide gated potassium channel 4)
- HCN1 (hyperpolarization activated cyclic nucleotide gated potassium channel 1)
- HCN2 (hyperpolarization activated cyclic nucleotide gated potassium and sodium channel 2)
- CNGB3 (cyclic nucleotide gated channel subunit beta 3)
- CNGA1 (cyclic nucleotide gated channel subunit alpha 1)
- AQP1 (aquaporin 1 (Colton blood group))
- CNGA2 (cyclic nucleotide gated channel subunit alpha 2)
